# Osajin

Organism: Homo sapiens
Source: DSigDB
Evidence: ChEMBL activity

Targets (3):
- EHMT2 (euchromatic histone lysine methyltransferase 2): Potency 19952.6 nM
- ALDH1A1 (aldehyde dehydrogenase 1 family member A1): Potency 25118.9 nM
- MAPT (microtubule associated protein tau): Potency 7079.5 nM; Potency 22387.2 nM; Potency 3162.3 nM; Potency 19952.6 nM
